GO0005275 amine transmembrane transporter activity
Mus musculus, miEAA, miRWalk GO mature

microRNAs (4):
mmu-miR-136-5p, mmu-miR-24-3p, mmu-miR-340-5p, mmu-miR-362-5p
